phosphatidylserine biosynthetic process (GO:0006659)
Mus musculus, miEAA, GO Annotations indirect mature

microRNAs (19):
mmu-miR-466c-3p, mmu-miR-466p-3p, mmu-miR-3082-5p, mmu-miR-3089-5p, mmu-miR-466o-3p, mmu-miR-466a-3p, mmu-miR-1195, mmu-miR-467g, mmu-miR-466m-3p, mmu-miR-706, mmu-miR-15a-5p, mmu-miR-687, mmu-miR-665-3p, mmu-miR-1b-5p, mmu-miR-466e-3p, mmu-miR-297b-3p, mmu-miR-466b-3p, mmu-miR-804, mmu-miR-466d-3p
